Phenotype: respiratory distress
Species: Mus musculus
Database: Mouse Genome Informatics, Mammalian Phenotype annotations of single-gene genotypes
Description: physical difficulty or impaired ability to breathe; signs include: shortness of breath, labored breathing, gasping, increased work of breathing, inadequate respiratory effort, and/or irregular breathing
Identifier: MP:0001954
Parent terms: is a abnormal breathing pattern

Genes whose perturbation gives this phenotype (208):
- Abca1: Abca1<tm1Wpfl>/Abca1<tm1Wpfl> PMID:10980140; Abca1<tm1Wpfl>/Abca1<+> PMID:10980140
- Abca3: Abca3<tm1Holz>/Abca3<tm1Holz> PMID:17577581
- Acan: Acan<cmd>/Acan<cmd> PMID:632744
- Ackr3: Ackr3<tm1.1Twb>/Ackr3<tm1.1Twb> PMID:21246655
- Adam17: Adam17<tm1Imx>/Adam17<tm1Imx> PMID:11254358
- Adamtsl2: Adamtsl2<tm1b(KOMP)Wtsi>/Adamtsl2<tm1b(KOMP)Wtsi> PMID:25762570
- Adgrf5: Adgrf5<tm1.2Bstc>/Adgrf5<tm1.2Bstc> PMID:23684610; Adgrf5<tm1.2Jpbs>/Adgrf5<tm1.2Jpbs> PMID:23590306
- Aktip: Fts/Fts<+> PMID:8598454
- Aldh1a3: Aldh1a3<tm1.1Pcn>/Aldh1a3<tm1.1Pcn> PMID:14623956
- Arl6 (ADP-ribosylation factor-like 6): Arl6<tm2Vcs>/Arl6<tm2Vcs> PMID:27170093
- Ascl1: Ascl1<tm1And>/Ascl1<tm1And> PMID:8221886
- Bpnt2: Bpnt2<Gt(RST634)Byg>/Bpnt2<Gt(RST634)Byg> PMID:18695242
- Bsg: Bsg<tm1Tmu>/Bsg<tm1Tmu> PMID:9501026
- Cc2d1a: Cc2d1a<tm1Bisu>/Cc2d1a<tm1Bisu> PMID:22375002; Cc2d1a<tm1.2Thkn>/Cc2d1a<tm1.2Thkn> PMID:26720614
- Cdkn1c: Cdkn1c<tm1Kat>/Cdkn1c<tm1Kat> PMID:10731669; Cdkn1c<tm1Sje>/Cdkn1c<tm1Sje> PMID:9144284; Cdkn1c<tm1Kat>/Cdkn1c<+> PMID:10731669
- Cebpa: Cebpa<tm1Kgx>/Cebpa<tm1Kgx> PMID:8798745
- Chst11: Chst11<Gt(PT-1)1Wran>/Chst11<Gt(PT-1)1Wran> PMID:16079159
- Clec1b: Clec1b<tm1.2Arte>/Clec1b<tm1.2Arte> PMID:22186994
- Col1a1: Col1a1<tm1Jcm>/Col1a1<+> PMID:10608859; Col1a1<tm1.1Jcm>/Col1a1<+> PMID:10608859
- Col2a1: Col2a1<tm1Prc>/Col2a1<tm1Prc> PMID:7590256; Col2a1<Dmm>/Col2a1<Dmm> PMID:8192242; Col2a1<tm1(SOX9)Crm>/Col2a1<+> PMID:15132997; 1 more
- Col4a1: Col4a1<deltaex40>/Col4a1<+> PMID:16598045
- Col5a2: Col5a2<tm1Rmz>/Col5a2<tm1Rmz> PMID:7704020
- Cpeb4: Cpeb4<tm1a(EUCOMM)Wtsi>/Cpeb4<tm1a(EUCOMM)Wtsi> PMID:27381259
- Crb3: Crb3<tm1.2Bmar>/Crb3<tm1.2Bmar> PMID:24164893; Crb3<tm1.2Lprs>/Crb3<tm1.2Lprs> PMID:26631503
- Crhr1: Crhr1<tm1Klee>/Crhr1<tm1Klee> PMID:9655498
- Cul7: Cul7<tm1Jdec>/Cul7<tm1Jdec> PMID:12904573
- Cyp1a2: Cyp1a2<tm1Gonz>/Cyp1a2<tm1Gonz> PMID:7761462
- Cyp26b1: Cyp26b1<tm1Hmd>/Cyp26b1<tm1Hmd> PMID:15030763; Cyp26b1<tm1.1Ptk>/Cyp26b1<tm1.1Ptk> PMID:17584971
- Dach1: Dach1<tm1Krs>/Dach1<tm1Krs> PMID:12508235; Dach1<tm1Mrd>/Dach1<tm1Mrd> PMID:11238885
- Dbnl: Dbnl<tm1Jwnd>/Dbnl<tm1Jwnd> PMID:16601697
- Dbt: Dbt<tm1Geh>/Dbt<tm1Geh> PMID:16579849
- Dcc: Dcc<tm1Wbg>/Dcc<tm1Wbg> PMID:9126737
- Derl2: Derl2<tm1.2Hpl>/Derl2<tm1.2Hpl> PMID:21220515
- Dgkd: Dgkd<tm1Mtop>/Dgkd<tm1Mtop> PMID:17021016
- Disp1: Disp1<tm1Amc>/Disp1<tm1Amc> PMID:15269168
- Dlg1: Dlg1<tm1Jhm>/Dlg1<tm1Jhm> PMID:17172448
- Dlx2: Dlx2<tm1Jlr>/Dlx2<tm1Jlr> PMID:7590232; Dlx2<tm1Fsh>/Dlx2<tm1Fsh> PMID:12902388
- Dlx5: Dlx5<tm1Levi>/Dlx5<tm1Levi> PMID:10433909
- Dmrt2: Dmrt2<tm1Rjo>/Dmrt2<tm1Rjo> PMID:16387292
- Dnah5: Dnah5<Tg1Htz>/Dnah5<Tg1Htz> PMID:11912187
- Dpp4: Dpp4<em1Rba>/Dpp4<em1Rba> PMID:27892925; Dpp4<em1Rba>/Dpp4<+> PMID:27892925
- Dscam: Dscam<tm1.1Kzy>/Dscam<tm1.1Kzy> PMID:19261893; Dscam<tm1.1Kzy>/Dscam<+> PMID:19261893
- Dsg3 (desmoglein 3): Dsg3<sqk>/Dsg3<sqk> PMID:25542773
- Dvl3: Dvl3<tm1Awb>/Dvl3<tm1Awb> PMID:19008950
- E2f3: E2f3<tm1Lees>/E2f3<tm1Lees> PMID:11909960
- Ednrb (endothelin receptor type B): Ednrb<s-1Acrg>/Ednrb<s-9ThW> PMID:14729956
- Efemp2: Efemp2<tm1.1Chu>/Efemp2<tm1.1Chu> PMID:26178373
- Egfr: Egfr<tm1Rdk>/Egfr<tm1Rdk> PMID:9205141
- Egr2: Egr2<tm2Jmi>/Egr2<tm2Jmi> PMID:19244508
- Eh: Eh/Eh PMID:17520166
- Elk3: Elk3<tm1Wlyk>/Elk3<tm1Wlyk> PMID:11566878
- Eng: Eng<tm1Mle>/Eng<+> PMID:10562296
- Epas1 (endothelial PAS domain protein 1): Epas1<tm1Pec>/Epas1<tm1Pec> PMID:12053176
- Fbln1: Fbln1<Gt(XST011)Byg>/Fbln1<Gt(XST011)Byg> PMID:18538758
- Fbn1: Fbn1<tm2Rmz>/Fbn1<tm2Rmz> PMID:10097121
- Fbxw8 (F-box and WD-40 domain protein 8): Fbxw8<Gt(RRT057)Byg>/Fbxw8<Gt(RRT057)Byg> PMID:17998335
- Fendrr: Fendrr<tm1Vlcg>/Fendrr<tm1Vlcg> PMID:25909911
- Fgf9: Fgf9<tm1.2Fwan>/Fgf9<tm1.2Fwan> PMID:16496342
- Fgfr2: Fgfr2<m1Sgg>/Fgfr2<m1Sgg> PMID:20503384
- Fgfr3: Fgfr3<tm1Led>/Fgfr3<tm1Led> PMID:8601314
- Fgfrl1: Fgfrl1<tm1True>/Fgfrl1<tm1True> PMID:17986259; Fgfrl1<tm1.1Ptew>/Fgfrl1<tm1.1Ptew> PMID:19383940
- Fkbp1a: Fkbp1a<tm1Zuk>/Fkbp1a<tm1Zuk> PMID:9461216
- Fkbp8: Fkbp8<tm1Kei>/Fkbp8<tm1Kei> PMID:18459960
- Foxf1: Foxf1<tm1Rhc>/Foxf1<+> PMID:11437453
- Foxg1: Foxg1<tm1M>/Foxg1<tm1M> PMID:7605629
- Fstl1: Fstl1<tm1.2Mvdh>/Fstl1<tm1.2Mvdh> PMID:21826198; Fstl1<tm2.1(cre/ERT2)Mvdh>/Fstl1<tm2.1(cre/ERT2)Mvdh> PMID:21826198
- Gad1: Gad1<tm1Oba>/Gad1<tm1Oba> PMID:9177246
- Git1: Git1<tm1Bcb>/Git1<tm1Bcb> PMID:19273721
- Gli3: Gli3<TgBR>/Gli3<TgBR> PMID:12112872
- Gnas: Gnas<Oedsml>/Gnas<+> PMID:11001929
- Gorab: Gorab<Gt(XG183)Byg>/Gorab<Gt(XG183)Byg> PMID:26967474
- Gpr4: Gpr4<tm1Witt>/Gpr4<tm1Witt> PMID:17145776
- Grem1: Grem1<tm1Azun>/Grem1<tm1Azun> PMID:15201225
- Grin1: Grin1<tm1.1Slab>/Grin1<+> PMID:12657691; Grin1<tm2Slab>/Grin1<tm1.1Slab> PMID:12657691; Grin1<tm1Cur>/Grin1<tm2.1Phs> PMID:10729336; 2 more
- Gt(ROSA)26Sor: Gt(ROSA)26Sor<tm1(RNAi:Bmpr2)Dliu>/Gt(ROSA)26Sor<+> PMID:17496203; Gt(ROSA)26Sor<tm3(tetO-EGFP,-RNAi:T)Bgh>/Gt(ROSA)26Sor PMID:22995555
- Gyg1: Gyg1<tm1a(KOMP)Wtsi>/Gyg1<tm1a(KOMP)Wtsi> PMID:33219378
- Hck: Hck<tm1Ern>/Hck<tm1Ern> PMID:12208875
- Hey2: Hey2<tm1Kkb>/Hey2<tm1Kkb> PMID:15297376
- Hoxa5: Hoxa5<tm1Rob>/Hoxa5<tm1Rob> PMID:9441679
- Hoxb2: Hoxb2<tm1Mrc>/Hoxb2<tm1Mrc> PMID:9012503
- Hoxb4: Hoxb4<tm1Nrm>/Hoxb4<tm1Nrm> PMID:11518511
- Hspa5: Hspa5<tm1Aoe>/Hspa5<tm1Aoe> PMID:17464327
- Igf2r: Igf2r<tm1Stw>/Igf2r<+> PMID:8001817
- Inppl1: Phox2a/Inppl1<tm1Ssch>/Phox2a/Inppl1<tm1Ssch> PMID:11343120
- Irx1: Irx1<tm1(KOMP)Vlcg>/Irx1<tm1(KOMP)Vlcg> PMID:28746823
- Itga9: Itga9<tm1Des>/Itga9<tm1Des> PMID:10866676
- Jag2: Jag2<tm1Grid>/Jag2<tm1Grid> PMID:9531541
- Kcnj2: Kcnj2<tm1Swz>/Kcnj2<tm1Swz> PMID:10904001
- Kdm6a: Kdm6a<tm1.2Kaig>/Y PMID:22949634
- Kifbp: Kifbp<em1Hmy>/Kifbp<em1Hmy> PMID:29192291; Kifbp<em2Hmy>/Kifbp<em2Hmy> PMID:29192291
- kkt: kkt/kkt PMID:10656775
- Kl: Kl<m1Anu>/Kl<m1Anu>
- Lactb2: Lactb2<Tg(Igh-Meis1)2770Amb>/Lactb2<Tg(Igh-Meis1)2770Amb> PMID:12374767
- Lamc2: Lamc2<jeb>/Lamc2<jeb> PMID:20336083
- Ldb3: Ldb3<tm1Chen>/Ldb3<tm1Chen> PMID:11696561
- Lmod2: Lmod2<Tn(pb-Act-RFP)1.1Zhu>/Lmod2<Tn(pb-Act-RFP)1.1Zhu> PMID:27274810
- Lpcat1: Lpcat1<Gt(BC0405)Wtsi>/Lpcat1<Gt(BC0405)Wtsi> PMID:20407208
- Ltbp4: Ltbp4<Gt(U3Cre)1Vmel>/Ltbp4<Gt(U3Cre)1Vmel> PMID:12208849; Ltbp4<Gt(E301B04)Wrst>/Ltbp4<Gt(E301B04)Wrst> PMID:25713297
- Mafb: Mafb<tm1Mhs>/Mafb<tm1Mhs> PMID:14513037; Mafb<tm1.2Good>/Mafb<tm1.2Good> PMID:24327562
- Man1a2: Man1a2<tm1.1Ahe>/Man1a2<tm1.1Ahe> PMID:17121831
- Mapk6: Mapk6<tm1Melo>/Mapk6<tm1Melo> PMID:19805361
- Matr3: Matr3<em3Tcp>/Matr3<em3Tcp> PMID:33082323; Matr3<em4Tcp>/Matr3<em4Tcp> PMID:33082323; Matr3<em5Tcp>/Matr3<em5Tcp> PMID:33082323
- Mcrip1: Mcrip1<tm1(KOMP)Vlcg>/Mcrip1<tm1(KOMP)Vlcg> PMID:31240265
- Mdfi: Mdfi<tm1Krt>/Mdfi<tm1Krt> PMID:9799236
- Mdfic (MyoD family inhibitor domain containing): Mdfic<em1Nlh>/Mdfic<em2Nlh> PMID:35235341
- Mecp2: Mecp2<tm1Pplt>/Y PMID:16467389
- Mmut: Mmut<tm1Pai>/Mmut<tm1Pai> PMID:14555645; Mmut<tm1Cpv>/Mmut<tm1Cpv> PMID:17937813
- Mn1: Mn1<tm1Ecz>/Mn1<tm1Ecz> PMID:15870292
- Msx1: Msx1<tm1Bero>/Msx1<tm1Bero> PMID:9256350
- Mtm1: Mtm1<tm1.1Jman>/Y PMID:12391329; Mtm1<tm1Itl>/Y PMID:22068590
- Muc4: Muc4<tm1Unc>/Muc4<tm1Unc>
- Mycbp2: Mycbp2<m274-4Tpo>/Mycbp2<m274-4Tpo> PMID:19391113
- Mycn: Mycn<tm1Jrt>/Mycn<tm1Jrt> PMID:1577267
- Myf6: Myf6<tm1Wb>/Myf6<tm1Wb> PMID:7588068
- Nabp2: Nabp2<tm1.2Kkha>/Nabp2<tm1.2Kkha> PMID:23408915
- Ndn: Ndn<tm1Stw>/Ndn<+> PMID:10508517; Ndn<tm2Stw>/Ndn<+> PMID:12629158; Ndn<tm1.1Mus>/Ndn<tm1.1Mus> PMID:11115855; 1 more
- Ndst1: Ndst1<tm1Hgx>/Ndst1<tm1Hgx> PMID:10664446
- Ndufs4: Ndufs4<tm1.1Rpa>/Ndufs4<tm1.1Rpa> PMID:20534480; Ndufs4<tm1.1Rpa>/Ndufs4<tm1.1Rpa> PMID:22653057
- Nedd4l: Nedd4l<tm1Shkr>/Nedd4l<tm1Shkr> PMID:21505443
- Nemf (nuclear export mediator factor): Nemf<em8Cx>/Nemf<em8Cx> PMID:32934225
- Neu1: Neu1<tm1Adz>/Neu1<tm1Adz> PMID:12023988
- Nfib: Nfib<tm1Hsch>/Nfib<tm1Hsch> PMID:11850179
- Nkx3-2: Nkx3-2<tm1Tno>/Nkx3-2<tm1Tno> PMID:10886375
- Nmf31: Nmf31/Nmf31
- nmf65: nmf65/nmf65
- Nos3: Nos3<tm1Unc>/Nos3<tm1Unc> PMID:15016731
- Nosip: Nosip<Gt(OST138992)Lex>/Nosip<Gt(OST138992)Lex> PMID:25546391
- Npas3: Npas3<tm1Mesu>/Npas3<tm1Mesu> PMID:19581591
- Nr3c1: Nr3c1<tm1Gsc>/Nr3c1<tm1Gsc> PMID:7628695
- Ola1: Ola1<Gt(OST312288)Lex>/Ola1<Gt(OST312288)Lex> PMID:27481995
- Parl: Parl<tm1.1Bdes>/Parl<tm1.1Bdes> PMID:16839884; Parl<tm1.1Bdes>/Parl<tm1.1Bdes> PMID:30578322
- Pax3: Pax3<tm1(FOXO1A)Gcg>/Pax3<+> PMID:12242297
- Pax9: Pax9<tm1Rbal>/Pax9<tm1Rbal> PMID:9732271
- Pds5a: Pds5a<Gt(RRM243)Byg>/Pds5a<Gt(RRM243)Byg> PMID:19412548
- Pds5b: Pds5b<tm1Jmi>/Pds5b<tm1Jmi> PMID:17652350
- Pex10: Pex10<m1Nisw>/Pex10<m1Nisw> PMID:25176044
- Pex13: Pex13<tm1.1Crne>/Pex13<tm1.1Crne> PMID:12897163
- Pex5: Pex5<tm1Baes>/Pex5<tm1Baes> PMID:9288097
- Phf14: Phf14<tm1Take>/Phf14<tm1Take> PMID:22730381
- Phox2a: Phox2a/Inppl1<tm1Ssch>/Phox2a/Inppl1<tm1Ssch> PMID:11343120
- Pkd1: Pkd1<tm1Jzh>/Pkd1<tm1Jzh> PMID:9326937
- Plaa: Plaa<em1Pmi>/Plaa<tm1(NCOM)Cmhd> PMID:28413018
- Plagl1: Plagl1<tm1Jour>/Plagl1<+> PMID:17084362
- Prdm16 (PR domain containing 16): Prdm16<csp1>/Prdm16<csp1> PMID:20007998
- Prop1: Prop1<tm1Sac>/Prop1<tm1Sac> PMID:15459176
- Prox1: Prox1<tm1Gco>/Prox1<+> PMID:16170315
- Prrx1: Prrx1<tm1Tex>/Prrx1<tm1Tex> PMID:7758948; Prrx1<tm1Jfm>/Prrx1<tm1Jfm> PMID:15117820
- Ptges3: Ptges3<tm1Nkt>/Ptges3<tm1Nkt> PMID:17719010
- Ptpn6 (protein tyrosine phosphatase, non-receptor type 6): Ptpn6<me>/Ptpn6<me> PMID:664185
- Rapsn: Rapsn<tm1Jrs>/Rapsn<tm1Jrs> PMID:7675108
- Rb1: Rb1<tm2.1Fad>/Rb1<tm2.1Fad> PMID:24662053
- Rcn3: Rcn3<tm1Rzm>/Rcn3<tm1Rzm> PMID:26252542
- Ror1: Ror1<tm1Ymi>/Ror1<tm1Ymi> PMID:11713269
- Ror2: Ror2<tm1Ymi>/Ror2<tm1Ymi> PMID:10651906
- Ryr1: Ryr1<tm1.1Dhm>/Ryr1<+> PMID:19959667
- Scg5: Scg5<tm1Led>/Scg5<tm1Led> PMID:12021197
- Scn2a: Scn2a<tm1Mml>/Scn2a<tm1Mml> PMID:10827969
- Scn4a: Scn4a<m1Aaa>/Scn4a<m1Aaa> PMID:25348630; Scn4a<m1Aaa>/Scn4a<tm1.1Ljh> PMID:25348630
- Scn8a: Scn8a<dmu>/Scn8a<dmu> PMID:11532991
- Scnn1a: Scnn1a<tm1Rss>/Scnn1a<tm1Rss> PMID:8589728
- Sfn: Sfn<Er>/Sfn<Er> PMID:479550; Sfn<Er>/Sfn<Er> PMID:16239341
- Sftpb (surfactant associated protein B): Sftpb<tm1Jaw>/Sftpb<tm1Jaw> PMID:7644495
- Sim2: Sim2<tm1Shmb>/Sim2<tm1Shmb> PMID:12203729
- Slc27a4: Slc27a4<tm1Wsr>/Slc27a4<tm1Wsr> PMID:12821645; Slc27a4<tm1.1Wsr>/Slc27a4<tm1.1Wsr> PMID:12821645
- Slc38a2: Slc38a2<tm1a(KOMP)Wtsi>/Slc38a2<tm1a(KOMP)Wtsi> PMID:33439101
- Slc5a3: Slc5a3<tm1Gtb>/Slc5a3<tm1Gtb> PMID:12582158
- Slc6a9: Slc6a9<tm1Betz>/Slc6a9<tm1Betz> PMID:14622582
- Slit3: Slit3<tm1Dor>/Slit3<tm1Dor> PMID:12702769; Slit3<tm1.1Dor>/Slit3<tm1.1Dor> PMID:12702769
- Smpd1: Smpd1<tm1Wst>/Smpd1<tm1Wst> PMID:7600574
- Smpd3 (sphingomyelin phosphodiesterase 3, neutral): Smpd3<fro>/Smpd3<fro> PMID:8456819
- Sox2 (SRY (sex determining region Y)-box 2): Sox2<tm1Lpev>/Sox2<tm2Lpev> PMID:17522155; Sox2<tm2Lpev>/Sox2<tm3Lpev> PMID:17522155
- Sox5: Sox5<tm1Vlf>/Sox5<tm1Vlf> PMID:11702786; Sox5<Tn(sb-lacZ,GFP)IF2.OR123Jtak>/Sox5<Tn(sb-lacZ,GFP)IF2.OR123Jtak> PMID:16179923
- Sox6: Sox6<tm1Vlf>/Sox6<tm1Vlf> PMID:11702786
- Sox9 (SRY (sex determining region Y)-box 9): Sox9<tm1Crm>/Sox9<+> PMID:11371614
- Sp7: Sp7<tm1Crm>/Sp7<tm1Crm> PMID:11792318
- Spag17: Spag17<tm1d(KOMP)Wtsi>/Spag17<tm1d(KOMP)Wtsi> PMID:23418344
- Srrm4: Srrm4<tm1b(EUCOMM)Wtsi>/Srrm4<tm1b(EUCOMM)Wtsi> PMID:25838543
- Sting1: Sting1<em1Jmin>/Sting1<+> PMID:28951494
- Stk40: Stk40<tm1Nju>/Stk40<tm1Nju> PMID:23293024
- Suco (SUN domain containing ossification factor): Suco<Gt(KST050)Byg>/Suco<Gt(KST050)Byg> PMID:20440000
- Sulf2: Sulf2<Gt(XST155)Byg>/Sulf2<Gt(XST155)Byg> PMID:17116694
- Tbx18: Tbx18<tm1Sev>/Tbx18<tm1.1Sev> PMID:22992803; Tbx18<tm1.1Mwmy>/Tbx18<tm1.1Mwmy> PMID:24016759
- Tbx22: Tbx22<tm1.1Sta>/Tbx22<tm1.1Sta> PMID:19648291; Tbx22<tm1.1Sta>/Y PMID:19648291
- Tcf15: Tcf15<tm1Eno>/Tcf15<tm1Eno> PMID:8955271
- Tcf21: Tcf21<tm1Eno>/Tcf21<tm1Eno> PMID:10944221; Tcf21<tm1Jrt>/Tcf21<tm1Jrt> PMID:10572052; Tcf21<tm2Eno>/Tcf21<tm2Eno> PMID:10944221
- Tcof1: Tcof1<tm1Mjd>/Tcof1<+> PMID:16938878
- Tgfb2: Tgfb2<tm1Doe>/Tgfb2<tm1Doe> PMID:9217007
- Tgfb3: Tgfb3<tm1Jhg>/Tgfb3<tm1Jhg> PMID:7493022; Tgfb3<tm1Doe>/Tgfb3<tm1Doe> PMID:7493021
- Thim: Thim<Tg(Myh6-TGFB1)1Ljf>/Thim<+> PMID:10644977
- Thrb: Thrb<tm1Df>/Thrb<tm1.1Syc> PMID:15231697
- Timp3: Timp3<tm1Rkho>/Timp3<tm1Rkho> PMID:11560951
- Tlx3: Tlx3<tm1Sjk>/Tlx3<tm1Sjk> PMID:10700185
- Tmem38b: Tmem38b<tm1Hta>/Tmem38b<tm1Hta> PMID:19515693
- Tnni3: Tnni3<tm1Jww>/Tnni3<tm1Jww> PMID:9915769
- Tnrc6c: Tnrc6c<Gt(IST11346C2)Tigm>/Tnrc6c<Gt(IST11346C2)Tigm> PMID:28811219
- Tph1: Tph1<tm1Mlt>/Tph1<tm1Mlt> PMID:14597720
- Tpp1: Tpp1<tm1Dgen>/Tpp1<tm1Dgen>
- Trps1: Trps1<tm1Ymur>/Trps1<tm1Ymur> PMID:17997399
- Tshz1: Tshz1<tm1Core>/Tshz1<tm1Core> PMID:17586487
- Tshz3: Tshz3<tm1Lafa>/Tshz3<tm1Lafa> PMID:18776146
- Tubb2b: Tubb2b<brdp>/Tubb2b<brdp> PMID:23727838
- Tubb3: Tubb3<tm1.1Ece>/Tubb3<tm1.1Ece> PMID:20074521
- Vegfa: Vegfa<tm1Pec>/Vegfa<tm1Pec> PMID:12053176
- Wfdc2: Wfdc2<em1Fcw>/Wfdc2<em1Fcw> PMID:31780266; Wfdc2<tm1.1Ohbo>/Wfdc2<tm1.1Ohbo> PMID:31562139
- Zeb1: Zeb1<Tw>/Zeb1<Tw> PMID:13539273
- Zfand5: Zfand5<Gt(ROSA)72Sor>/Zfand5<Gt(ROSA)72Sor> PMID:17143286
- Zfhx4: Zfhx4<tm1.1Rnis>/Zfhx4<tm1.1Rnis> PMID:34732852
- Zswim8: Zswim8<em#Dpbl>/Zswim8<em#Dpbl> PMID:37532519
